CREB1 HEPG2 HG19
Homo sapiens, ChEA3, ENCODE ChIP-seq library

Content: genes bound by the factor in one ENCODE ChIP-seq experiment

Putative targets (1330):
A1CF AAMP AARS1 AARS2 AASDH AATF ABCB8 ABCF2 ABHD2 ABT1 ACAD10 ACAD9 ACOT9 ACTR6 ADAMTS17 ADAMTS6 ADAT3 ADIPOR2 AFG1L AGO3 AHCYL1 AIMP2 AKAP17A AKIRIN1 AKT2
ALDH6A1 ALG10 ALG10B ALG14 ALKBH2 ALKBH3 ALS2 ALYREF AMD1 AMDHD2 AMN1 ANKHD1 ANKHD1-EIF4EBP3 ANKRA2 ANKRD13C ANKRD13C-DT ANKRD17 ANKS1A ANKS4B ANKZF1 AP1AR AP3M2 AP3S1 APEX1 API5
APOC2 APTX AQR AREL1 ARF6 ARFGAP1 ARFIP2 ARG2 ARIH2 ARL1 ARL16 ARL4D ARL6IP1 ARMC5 ARMCX3 ARMCX6 ARPC5L ARRDC4 ARV1 ARVCF ASAH2B ASB13 ATF7IP2 ATG16L1 ATG4A
ATG7 ATM ATP10D ATP1A1 ATP5ME ATP5MK ATP6AP2 ATP6V0A1 ATP6V0D1 ATP6V1E1 ATRIP ATRX B9D2 BABAM2 BAZ1B BCAS2 BCL2L13 BCL6 BEX1 BIRC2 BIRC3 BIVM BLM BLTP2 BLZF1
BMS1P4 BPGM BRAF BRAP BRF2 BRK1 BRMS1 BTN2A2 BTN3A1 BTN3A3 BTRC BUB1B C1GALT1C1 CAB39L CABIN1 CAMLG CAND1 CASC3 CASP9 CBX3 CCAR2 CCDC121 CCDC13 CCDC138 CCDC15
CCDC150 CCDC159 CCDC163 CCDC169 CCDC169-SOHLH2 CCDC191 CCDC22 CCDC25 CCDC28A CCDC51 CCDC77 CCN1 CCNB1IP1 CCND1 CCNG1 CCNI CCNK CCSER2 CCT3 CCT4 CCT6B CD164 CD55 CD74 CDC14B
CDC20B CDC23 CDC26 CDC37L1 CDC5L CDC6 CDIPT CDK11A CDK11B CDK5RAP2 CDK5RAP3 CENPE CENPK CENPL CENPQ CENPW CEP164 CEP350 CEP55 CEP57L1 CEP83 CEP85 CETN4P CFAP263 CGB1
CHAMP1 CHCHD2 CHCHD3 CHCHD7 CHMP4A CHPF CHSY1 CINP CIRSR CIT CKAP2L CLASP2 CLCN6 CLEC16A CLPB CLTB CLTC CNEP1R1 CNIH4 CNOT10 CNOT7 CNTROB COA4 COA5 COMMD2
COPE COPS2 COPS4 COQ10B COQ5 COX10 COX16 COX18 COX7B COX7C COX8A CPAP CPD CPE CREB3 CREB3L2 CRK CRKL CSNK1A1 CSTF2 CSTF3 CTNNBL1 CTNND1 CTU1 CWC15
CWC25 CWF19L1 CXADR CYB561D2 CYB5A CYB5R4 CYB5R5 CYCS DARS2 DAZAP2 DBF4 DCAF11 DCAF4 DCAF7 DCDC1 DCP1A DCTN2 DCTN3 DCUN1D4 DDIT3 DDX19A DDX20 DDX23 DDX39A DDX41
DDX47 DDX50 DDX55 DDX59 DEPDC1B DGUOK DHCR7 DHDDS DHODH DHRS1 DHX38 DIAPH1 DIAPH3 DLD DLGAP5 DMTF1 DNAH6 DNAJB6 DNAJC17 DNAJC24 DNAJC25 DNAJC25-GNG10 DNAJC30 DNMBP DOCK4
DOLK DPAGT1 DPH2 DPH3 DPP3 DPP9 DTYMK DUS4L DUSP5 DYNC1H1 DYNC2I2 DYNLT3 EAF2 EBLN3P ECD EDC3 EDEM1 EDF1 EEF1A1 EEF1B2 EEF1D EFCAB10 EFCAB11 EFCAB14 EIF1AY
EIF2AK3 EIF3D EIF3H EIF3I EIF3K EIF4EBP2 ELMO2 ELOC ELOVL7 ELP3 ELP4 EMC4 EMD ENDOV ENOX2 ENTPD5 ENTR1 ENY2 EPN1 ERCC2 ERCC5 ERH ERI3 ERICH1 ERP44
ESCO2 ETF1 ETFDH ETV3 EXO1 EXOC4 EXOSC9 EXT1 FAF1 FAM131A FAM135A FAM149B1 FAM161B FAM174A FANCD2 FASTKD4 FBXL18 FBXO24 FBXO38 FBXO42 FBXW9 FCF1 FCSK FEN1 FKBP15
FN1 FOSB FOSL1 FOXRED1 FRYL FSCN1 FTO FTSJ1 FYRD1 GABARAP GAK GALNT11 GANAB GAPDHS GARRE1 GARS1 GAS5 GATAD2A GATB GATC GBF1 GCAT GCC1 GCC2 GEMIN6
GEMIN8 GET4 GINS2 GINS4 GLO1 GLOD4 GLYCTK GMCL1 GNA12 GNAI3 GNB1 GNB2 GNL2 GNL3 GOLGA2 GOLGA5 GOLPH3L GOLT1B GON4L GOT1 GPALPP1 GPBP1 GPKOW GPN3 GTF2F2
GTF2H1 GTF2H3 GTF3C4 GTF3C5 GTPBP4 GTSE1 GUK1 GUSB H2AC11 H2AC12 H2AZ2 H2BC13 H2BC14 H2BC8 HABP4 HADH HAS2-AS1 HAUS2 HAUS5 HAX1 HDAC5 HDLBP HEATR1 HECA HGS
HIPK1 HJURP HLA-L HLF HMGB1 HMGCS1 HMGXB3 HNRNPC HNRNPH1 HNRNPH2 HNRNPR HOOK1 HPS4 HS1BP3 HSDL2 HSF2BP HSPA13 HSPA2 HSPA5 HSPA9 HYAL3 HYOU1 IARS1 ICE2 IDH3B
IDH3G IFT172 IFT38 IK IL6ST ILF3 ING4 INO80B INO80B-WBP1 INTS12 INTS6 IPPK IQCB1 IQCC IQGAP3 IRS2 IRX3 JMY KANK4 KATNIP KBTBD6 KCNAB2 KCTD5 KDM4C KDM4D
KDM5A KHDC4 KIAA1143 KIF14 KIF15 KIF18A KIF2C KLC1 KLHDC3 KLHL28 KNL1 KPNA4 KPNB1 KRR1 KYAT1 KYAT3 LAMTOR3 LAP3 LARS1 LARS2 LAS1L LCMT1 LIAS LINC00235 LINC00526
LITATS1 LONP1 LRRC40 LRRC47 LRRC49 LRRC57 LRRC8A LRRCC1 LTN1 LTV1 LUZP1 LYAR LYSMD3 LYST M6PR MAD1L1 MAF1 MAFK MAGOH MAGOHB MAML1 MAP2K1 MAP3K11 MAP3K13 MAP3K7
MAPK8IP3 MARCHF3 MARK3 MATCAP1 MBIP MBNL2 MCM10 MCM2 MCM3 MCM5 MCM6 MDM4 MED16 MED18 MED27 MED30 MED6 MED7 MED8 METTL13 METTL14 METTL15 METTL4 MFAP1 MFN2
MGST3 MIEF2 MIEN1 MIF4GD MIPEP MIR1539 MIR3124 MIR3175 MIR320A MIR3649 MIR3655 MIR4453 MIR4453HG MIR4521 MIR611 MITF MKRN2 MLF1 MMACHC MMUT MOAP1 MON1B MORN1 MPV17L2 MPZL3
MRM3 MRPL12 MRPL20 MRPL24 MRPL36 MRPL46 MRPL47 MRPL49 MRPL50 MRPL58 MRPS10 MRPS11 MRPS12 MRPS14 MRPS21 MRPS33 MSANTD4 MSMO1 MTFR2 MTHFR MTHFSD MTMR4 MTOR MTRR MVD
MXD1 MXD3 MYO1E MZT2B N4BP2L2 NAA40 NAA80 NABP2 NANS NARS2 NAT10 NAT14 NBR1 NCAPG2 NCK1 NCSTN NDOR1 NDUFA1 NDUFA10 NDUFA2 NDUFA7 NDUFB5 NDUFS5 NDUFV1 NDUFV3
NECAP1 NEDD1 NEMP1 NEU1 NFATC2IP NFYB NGDN NGLY1 NHLRC1 NHLRC3 NHP2 NIF3L1 NIPA2 NMD3 NME1 NME1-NME2 NME6 NME7 NOC4L NOL6 NOL8 NOLC1 NOP10 NOP2 NOP53
NOP58 NPC1 NPHP1 NPHP4 NPRL2 NR4A2 NR6A1 NSMCE1 NSMCE2 NSMCE3 NSMF NSRP1 NSUN3 NSUN6 NUBP2 NUBPL NUDT2 NUF2 NUFIP1 NUFIP2 NUMB NUP133 NUP155 NUP188 NUP205
NUP214 NUP35 NUP88 NXF1 NXT1 OCEL1 OGT OIP5-AS1 ORC5 ORMDL3 OS9 OSGEP OST4 OSTC OSTM1 OTUD4 OTUD6B OXSM OXSR1 PABIR1 PABIR3 PACRGL PACSIN2 PAF1 PAFAH1B1
PANK3 PAPOLA PARK7 PARN PAXBP1 PAXBP1-AS1 PC PCBP1 PCDH10 PCK1 PCLAF PCM1 PCNP PDCD6 PDCD7 PDE4A PDHA1 PDIA4 PDIA6 PDK3 PEX11G PEX13 PEX26 PFAS PFDN1
PGAP2 PHF13 PHF20L1 PHF6 PHOSPHO2 PICK1 PIGA PIGG PIK3C3 PIK3R4 PILRB PINX1 PIP4K2A PJA2 PLEKHA3 PLIN3 PLRG1 PMPCA PMVK POC1A POGLUT2 POLD2 POLDIP2 POLR1F POLR2A
POLR2B POLR2F POLR2M POLR3D POP4 PPARGC1A PPDPF PPHLN1 PPP1CC PPP1R15B PPP1R21 PPP2R3B PPP2R3C PPP2R5E PPP4C PPWD1 PRC1 PRDM15 PRKAG1 PRKCSH PRKN PRKRIP1 PRMT1 PRMT9 PRP4K
PRPF31 PRPF4 PRPF8 PRPSAP2 PRUNE1 PSMA7 PSMB4 PSMB6 PSMB7 PSMD10 PSMD11 PSMD7 PSMD9 PSPH PTBP1 PTCD2 PTPDC1 PTRH2 PUF60 PUM3 PUS3 PVT1 PWP2 QPCTL QRSL1
QTRT2 R3HDM4 RAB1A RAB2B RAB3C RAB40C RAB4A RAB4B RAB4B-EGLN2 RAB5B RAB8A RABL3 RACGAP1 RAD18 RAD23A RAD51 RAD51AP1 RAD51B RAD51C RALGAPB RANBP2 RANBP6 RANGAP1 RAP1B RB1
RBBP6 RBM15B RBM25 RBM4 RBM8A RBMS2 RBMX RBMXL1 RBSN RBX1 RCE1 RCHY1 RDH11 RECQL RELA RFC3 RFT1 RFX1 RIOK1 RLIM RNASEH1 RNASEH1-DT RNASEH2A RNF11 RNF113A
RNF139 RNF14 RNF181 RNF19A RNF20 RNF4 RNF41 RNFT2 RNMT RNPS1 RNU11 RNU12 RPA2 RPF2 RPIA RPL14 RPL18A RPL22 RPL22L1 RPL23A RPL24 RPL27 RPL3 RPL31 RPL34
RPL41 RPL8 RPL9 RPP40 RPRD1A RPRD1B RPS11 RPS13 RPS14 RPS19 RPS2 RPS26 RPS27 RPS28 RPS29 RPS3A RPS6 RPS6KA5 RPS6KB2 RPS8 RPS9 RPSA RRM1 RRN3 RRP1
RRP1B RUNDC3A S100A13 S100P SAMM50 SAP18 SAP30BP SARNP SART3 SASS6 SAT1 SBDS SC5D SCAF1 SCAI SCAMP2 SCAND2P SCG2 SCLT1 SCRN3 SCYL3 SDAD1 SDF2 SDHC SEC13
SEC14L1 SEC22A SEC22B SEC24A SEC24B SEC24C SEC24D SEC31A SECISBP2 SEM1 SENP2 SEPTIN7P2 SERINC3 SEZ6 SF3A1 SF3A3 SF3B2 SFPQ SFR1 SGO1 SGTA SH2B1 SH3GL1 SHARPIN SHC1
SIAH2 SIK2 SIKE1 SINHCAF SIRT2 SIRT6 SKAP2 SKIC8 SLAIN2 SLC10A3 SLC25A19 SLC25A3 SLC25A44 SLC25A5-AS1 SLC25A53 SLC25A6 SLC30A6 SLC31A1 SLC38A6 SLC39A9 SLC71A1 SLC9B1 SLU7 SMIM26 SMNDC1
SNAPC1 SNAPC3 SNAPIN SNAR-G1 SNF8 SNHG10 SNHG12 SNHG20 SNHG8 SNIP1 SNRK SNRNP27 SNRNP40 SNX16 SNX18 SOAT1 SOCS4 SOD1 SP2 SPAST SPATA6 SPATA7 SPHK2 SPRYD4 SPTLC1
SPTY2D1 SQLE SRBD1 SREBF2 SRFBP1 SRGAP3 SRP19 SRPRA SRRD SRRM1 SRRM2 SRSF11 SRSF3 SRSF6 SS18L2 SSBP1 SSBP3 SSR2 SSR3 STAG3L4 STARD3NL STAT3 STIL STK11IP STK16
STK38L STRAP SUGT1P1 SULT1C4 SUPT5H SUV39H2 SWT1 SYAP1 SYN1 SZT2 TAB3 TACC3 TAF1 TAF11 TAF13 TAF2 TAF4B TAF7 TAMM41 TAPT1 TAPT1-AS1 TARS2 TBC1D15 TBC1D22A TBC1D23
TBC1D7 TBC1D8B TBCCD1 TBCD TBCEL TBL1X TBL3 TCEAL8 TCEAL9 TECPR1 TECPR2 TEKT1 TENT4B TERF2 TESK2 TFIP11 TFRC THADA THAP6 THAP7-AS1 THPO THRAP3 TIMM22 TIMM44 TJAP1
TLE3 TLN1 TLNRD1 TMA7 TMEM115 TMEM126A TMEM131 TMEM134 TMEM147 TMEM150A TMEM161A TMEM161B TMEM167A TMEM167B TMEM170A TMEM183A TMEM183BP TMEM203 TMEM222 TMEM234 TMEM39A TMEM41B TMEM68 TMEM91 TMF1
TMTC4 TMUB2 TOM1L2 TOMM20 TOP1 TOP2A TOP3A TOR1AIP2 TPP1 TPRG1L TPT1 TRA2A TRAF2 TRAF3IP2-AS1 TRAIP TRAPPC11 TRAPPC2B TRAPPC3 TRAPPC4 TRIAP1 TRIM5 TRMT10C TRMT1L TRMT44 TRMT5
TRMT6 TRMT61A TRMT61B TROAP TSG101 TSNAX TSNAX-DISC1 TSPAN31 TTBK1 TTC1 TTC14 TTC4 TTF1 TTI1 TTLL5 TTPAL TUBGCP2 TUFM TUSC2 TUT1 TUT7 TXLNG TXLNGY TXN2 TXNDC16
TXNL1 TYW1B TYW2 U2SURP UBA52 UBA6 UBAC1 UBALD2 UBAP2 UBB UBE2C UBE2F UBE2F-SCLY UBE2I UBE2T UBE2V1 UBE2V2 UBE2W UBE4A UBFD1 UBR1 UBR2 UBR4 UCHL5 UFM1
UFSP2 ULK4 UNC50 UNK UPF3B UQCRB UQCRFS1 UQCRH UQCRQ USF3 USP19 USP8 UTP14A UTP6 VCF2 VCPIP1 VCPKMT VEZT VIRMA VMP1 VPS13D VPS26C VPS33B VPS37B VPS4B
VPS53 VRK1 VTRNA1-1 VTRNA1-2 VTRNA1-3 WARS1 WASHC3 WASHC5 WDHD1 WDR1 WDR25 WDR33 WDR48 WDR89 WDTC1 WHRN WRAP73 XAB2 XPC XPNPEP1 XRCC1 XRCC2 XRCC3 XRCC4 XRRA1
YIF1A YIPF6 YJU2 YME1L1 YRDC YTHDC1 YTHDC2 YTHDF3 YWHAQ ZBTB4 ZBTB49 ZC3H10 ZC3H12A ZC3H13 ZC3H15 ZC3H3 ZCCHC7 ZCCHC9 ZCRB1 ZDHHC9 ZER1 ZFAND5 ZFAND6 ZFP37 ZFPL1
ZFYVE1 ZFYVE26 ZMPSTE24 ZNF121 ZNF133 ZNF138 ZNF143 ZNF155 ZNF17 ZNF174 ZNF180 ZNF182 ZNF211 ZNF221 ZNF222 ZNF224 ZNF225 ZNF226 ZNF230 ZNF25 ZNF256 ZNF26 ZNF266 ZNF274 ZNF284
ZNF317 ZNF324 ZNF331 ZNF37BP ZNF410 ZNF416 ZNF419 ZNF426 ZNF451 ZNF461 ZNF500 ZNF501 ZNF527 ZNF543 ZNF546 ZNF547 ZNF549 ZNF551 ZNF552 ZNF562 ZNF564 ZNF568 ZNF57 ZNF571 ZNF574
ZNF576 ZNF585A ZNF585B ZNF589 ZNF593 ZNF614 ZNF620 ZNF669 ZNF680 ZNF682 ZNF684 ZNF749 ZNF76 ZNF772 ZNF776 ZNF778 ZNF781 ZNF79 ZNF805 ZNF829 ZNF830 ZNF837 ZNF846 ZNF883 ZRANB3
ZSCAN21 ZSCAN23 ZSCAN25 ZW10 ZWILCH
